Organism: Rattus norvegicus
Source: miEAA, miRWalk GO mature

microRNAs (1):
rno-miR-23b-3p

microRNA set: GO0070306 lens fiber cell differentiation
